# 5'-tyrosyl-DNA phosphodiesterase activity

Organism: Rattus norvegicus
Source: Gene Ontology annotations
Aspect: molecular function
Evidence codes: IBA biological aspect of ancestor; ISO sequence orthology; ISS sequence or structural similarity

Catalysis of the hydrolysis of 5'-phosphotyrosyl groups formed as covalent intermediates (in DNA backbone breakage) between DNA topoisomerase II and DNA.

Genes annotated directly (1):
- Tdp2 (tyrosyl-DNA phosphodiesterase 2): enables, ISS; IBA; ISO

Identifier: GO:0070260
Parent terms: is a tyrosyl-DNA phosphodiesterase activity
